Monkeypox virus Zaire-96-I-16 monoglyceride lipase (gene: C5L)
Homo sapiens, Enrichr library Virus-Host PPI P-HIPSTer 2020

Set type: human proteins that interact, or are predicted to interact, with a virus or viral protein
Resource: http://phipster.org/

Genes (11):
ATM, EP300, EZR, GRB2, MGLL, PAICS, PSMD4, SIRT1, SRC, STAT1, STAT3
